# GO0030971 receptor tyrosine kinase binding

Organism: Rattus norvegicus
Source: miEAA, miRWalk GO mature

microRNAs (3):
- rno-miR-18a-5p
- rno-miR-1-3p
- rno-miR-124-3p
